# TG(22:2(13Z,16Z)/20:5(5Z,8Z,11Z,14Z,17Z)/22:5(4Z,7Z,10Z,13Z,16Z))

Organism: Homo sapiens
Source: Harmonizome dataset HMDB Metabolites of Enzymes
Set type: metabolite
Association: protein-metabolite associations by manual literature curation
Measurement: association by literature curation

Genes (34):
APOA1 APOA4 APOA5 APOB APOC3 APOE CD36 CEL CES1 CETP CPT1A CPT1B CPT2 DGAT1 DGAT2 LIPA LIPC LIPE LIPF LIPG LPL MGLL MOGAT1 MOGAT2 MOGAT3
MTTP P4HB PLB1 PNLIP PNLIPRP1 PNLIPRP2 PNPLA3 PNPLA4 SLC27A1

Link: http://www.hmdb.ca/metabolites/HMDB54603
